Disease: hyperphosphatasia with impaired intellectual development syndrome 1
Species: Drosophila melanogaster
Database: Alliance of Genome Resources disease annotations
Description: A hyperphosphatasia with impaired intellectual development syndrome that has material basis in homozygous or compound heterozygous mutation in the PIGV gene on chromosome 1p36.
Identifier: DOID:0070433
Synonyms: GLYCOSYLPHOSPHATIDYLINOSITOL BIOSYNTHESIS DEFECT 2; GPIBD2; HPMRS1; HYPERPHOSPHATASIA WITH INTELLECTUAL DISABILITY SYNDROME 1; Hyperphosphatasia with Mental Retardation Syndrome 1; Mabry syndrome
Parent terms: is a hyperphosphatasia with impaired intellectual development syndrome; is a Hypertelorism; is a Glycosylphosphatidylinositol Deficiency
Evidence codes: IEA electronic annotation

Associated genes (1):
- PIG-V (Phosphatidylinositol glycan anchor biosynthesis class V): implicated via orthology, IEA based on PIGV (Hsa)
